# Microphallus

Organism: Homo sapiens
Source: Human Phenotype Ontology gene annotations

Length of penis more than 2 SD below the mean for age accompanied by hypospadias.

Genes with this phenotype in their diseases (16):
- FANCF (FA complementation group F): Fanconi anemia complementation group F (OMIM:603467, 1/3)
- CILK1 (ciliogenesis associated kinase 1): endocrine-cerebro-osteodysplasia syndrome (OMIM:612651, 3/4)
- IGF2 (insulin like growth factor 2): Silver-Russell syndrome due to a point mutation (ORPHA:397590, occasional)
- HSD3B2 (hydroxy-delta-5-steroid dehydrogenase, 3 beta- and steroid delta-isomerase 2): congenital adrenal hyperplasia due to 3-beta-hydroxysteroid dehydrogenase deficiency (OMIM:201810, 1/4)
- GATA4 (GATA binding protein 4): testicular anomalies with or without congenital heart disease (OMIM:615542, 1/3)
- SAMD9 (sterile alpha motif domain containing 9): MIRAGE syndrome (OMIM:617053, 6/6)
- CDKN1C (cyclin dependent kinase inhibitor 1C): Silver-Russell syndrome due to a point mutation (ORPHA:397590, occasional)
- OPHN1 (oligophrenin 1): intellectual developmental disorder, X-linked, syndromic, Billuart type (OMIM:300486)
- HMGA2 (high mobility group AT-hook 2): Silver-Russell syndrome due to a point mutation (ORPHA:397590, occasional)
- PLAG1 (PLAG1 zinc finger): Silver-Russell syndrome due to a point mutation (ORPHA:397590, occasional)
- TACR3 (tachykinin receptor 3): hypogonadotropic hypogonadism 11 with or without anosmia (OMIM:614840)
- THOC2 (THO complex subunit 2): intellectual developmental disorder, X-linked, syndromic, Kumar type (OMIM:300957, 4/11)
- TRRAP (transformation/transcription domain associated protein): developmental delay with or without dysmorphic facies and autism (OMIM:618454, 1/6)
- TOE1 (target of EGR1, exonuclease): Pontocerebellar hypoplasia type 7 (ORPHA:284339, occasional)
- SIN3A (SIN3 transcription regulator family member A): 15q24 microdeletion syndrome (ORPHA:94065, occasional); chromosome 15q24 deletion syndrome (OMIM:613406)
- RTTN (rotatin): Microcephalic cortical malformations-short stature due to RTTN deficiency (ORPHA:468631, occasional)

Identifier: HP:0030260
Parent terms: is a Hypoplasia of penis
